Naa40
Mus musculus, miEAA, NPInter mature

microRNAs (6):
- mmu-miR-133a-3p
- mmu-miR-133b-3p
- mmu-miR-216a-5p
- mmu-miR-24-1-5p
- mmu-miR-705
- mmu-miR-763
